extracellular exosome (GO:0070062)
Homo sapiens, miEAA, GO Annotations mature

microRNAs (77):
- hsa-miR-642b-3p
- hsa-miR-6813-3p
- hsa-miR-34a-5p
- hsa-miR-9-3p
- hsa-miR-3679-5p
- hsa-miR-17-5p
- hsa-miR-10b-5p
- hsa-miR-7975
- hsa-miR-4484
- hsa-miR-16-5p
- hsa-miR-145-5p
- hsa-miR-6737-3p
- hsa-miR-6819-3p
- hsa-miR-193b-3p
- hsa-miR-619-5p
- hsa-miR-1260a
- hsa-miR-3156-5p
- hsa-let-7a-5p
- hsa-miR-197-5p
- hsa-miR-143-3p
- hsa-miR-30c-5p
- hsa-miR-15a-5p
- hsa-miR-29b-3p
- hsa-miR-223-3p
- hsa-miR-19a-3p
- hsa-miR-1234-3p
- hsa-miR-6800-3p
- hsa-miR-30d-5p
- hsa-miR-6869-5p
- hsa-miR-342-3p
- hsa-miR-6800-5p
- hsa-miR-146a-5p
- hsa-miR-197-3p
- hsa-miR-23a-3p
- hsa-miR-29c-3p
- hsa-miR-124-5p
- hsa-miR-22-3p
- hsa-miR-338-5p
- hsa-miR-208a-3p
- hsa-miR-29a-3p
- hsa-miR-451a
- hsa-miR-4505
- hsa-miR-6797-3p
- hsa-miR-9-5p
- hsa-let-7b-5p
- hsa-let-7c-5p
- hsa-miR-671-5p
- hsa-miR-6089
- hsa-miR-6125
- hsa-miR-1304-3p
- hsa-miR-3135b
- hsa-miR-125b-5p
- hsa-miR-8069
- hsa-miR-4687-3p
- hsa-miR-423-5p
- hsa-miR-122-5p
- hsa-miR-4433a-5p
- hsa-miR-1290
- hsa-miR-6069
- hsa-miR-4516
- hsa-miR-638
- hsa-miR-27a-3p
- hsa-miR-125a-5p
- hsa-miR-6126
- hsa-miR-27b-3p
- hsa-let-7f-5p
- hsa-miR-24-3p
- hsa-miR-21-5p
- hsa-miR-6821-5p
- hsa-miR-4788
- hsa-miR-328-3p
- hsa-miR-7847-3p
- hsa-miR-2861
- hsa-miR-6889-3p
- hsa-miR-1268b
- hsa-miR-6515-3p
- hsa-miR-1238-3p
